Organism: Homo sapiens
Source: BloodGen3 blood transcription modules
Method: co-expression across 16 blood transcriptome conditions

Genes (48):
- ATP6V0B (ATPase H+ transporting V0 subunit b)
- PAPSS1 (3'-phosphoadenosine 5'-phosphosulfate synthase 1)
- CASC3 (CASC3 exon junction complex subunit)
- MAX (MYC associated transcriptional regulator X)
- GPR137 (G protein-coupled receptor 137)
- MTHFS (methenyltetrahydrofolate synthetase)
- VCP (valosin containing protein)
- PPFIA1 (PPFI scaffold protein A1)
- NCOA1 (nuclear receptor coactivator 1)
- METRNL (meteorin like, glial cell differentiation regulator)
- IP6K1 (inositol hexakisphosphate kinase 1)
- CLDN14 (claudin 14)
- GMPR2 (guanosine monophosphate reductase 2)
- MNT (MAX network transcriptional repressor)
- GABARAP (GABA type A receptor-associated protein)
- LRSAM1 (leucine rich repeat and sterile alpha motif containing 1)
- ZC3H3 (zinc finger CCCH-type containing 3)
- ST3GAL6 (ST3 beta-galactoside alpha-2,3-sialyltransferase 6)
- BRSK1 (BR serine/threonine kinase 1)
- NOTCH2 (notch receptor 2)
- ERGIC2 (ERGIC and golgi 2)
- CYB5R1 (cytochrome b5 reductase 1)
- HEBP1 (heme binding protein 1)
- DHX40 (DEAH-box helicase 40)
- RMP64 (ribonuclease MRP subunit p64)
- PRMT2IP (PRMT2 interacting protein)
- SEC22B (SEC22 homolog B, vesicle trafficking protein)
- LOC255783
- CARS2 (cysteinyl-tRNA synthetase 2, mitochondrial)
- ITPK1 (inositol-tetrakisphosphate 1-kinase)
- CTSC (cathepsin C)
- REC8 (REC8 meiotic cohesin complex component)
- NEDD9 (neural precursor cell expressed, developmentally down-regulated 9)
- SLC39A1 (solute carrier family 39 member 1)
- TNFAIP3 (TNF alpha induced protein 3)
- STAT3 (signal transducer and activator of transcription 3)
- SULF2 (sulfatase 2)
- TMEM97 (transmembrane protein 97)
- PHKA2 (phosphorylase kinase regulatory subunit alpha 2)
- PRKCB (protein kinase C beta)
- SRXN1 (sulfiredoxin 1)
- TMBIM1 (transmembrane BAX inhibitor motif containing 1)
- PAK1 (p21 (RAC1) activated kinase 1)
- ATOSB (atos homolog B)
- LOC644739
- SEC14L1 (SEC14 like lipid binding 1)
- PLCB2 (phospholipase C beta 2)
- RN7SK (RNA component of 7SK nuclear ribonucleoprotein)

Module: M15.13
Module aggregate: A33
